positive regulation of vascular associated smooth muscle cell apoptotic process (GO:1905461)
Rattus norvegicus, miEAA, GO Annotations indirect mature

microRNAs (6):
rno-miR-27a-5p, rno-miR-363-3p, rno-miR-21-5p, rno-miR-499-5p, rno-miR-145-5p, rno-miR-34a-5p
